Organism: Homo sapiens
Source: miEAA, NPInter mature

microRNAs (3):
- hsa-miR-1224-3p
- hsa-miR-3529-5p
- hsa-miR-379-3p

microRNA set: RP11-571M6.7
